Organism: Homo sapiens
Source: Harmonizome dataset GO Biological Process Annotations 2015
Set type: biological process

Genes (10):
- ITGA3 (integrin subunit alpha 3)
- MCAM (melanoma cell adhesion molecule)
- MYO1E (myosin IE)
- CD34 (CD34 molecule)
- XPNPEP3 (X-prolyl aminopeptidase 3)
- JCHAIN (joining chain of multimeric IgA and IgM)
- AQP1 (aquaporin 1 (Colton blood group))
- SULF1 (sulfatase 1)
- EDNRA (endothelin receptor type A)
- SULF2 (sulfatase 2)

Gene list: renal filtration
A renal system process in which fluid circulating through the body is filtered through a barrier system. (Gene Ontology, GO_0097205)
Link: http://amigo.geneontology.org/amigo/term/GO:0097205
